Organism: Drosophila melanogaster
Source: Alliance of Genome Resources disease annotations
Evidence codes: IEA electronic annotation

Associated genes (10):
- SdhCL (Succinate dehydrogenase, subunit C-like): implicated via orthology, IEA based on SDHC (Hsa), Sdhc (Mmu), mev-1 (Cel)
- SdhA (Succinate dehydrogenase, subunit A (flavoprotein)): implicated via orthology, IEA based on SDH1 (Sce)
- dap (dacapo): implicated via orthology, IEA based on Cdkn1b (Rno)
- CG14757 (uncharacterized protein): implicated via orthology, IEA based on SDH5 (Sce)
- SdhB (Succinate dehydrogenase, subunit B (iron-sulfur)): implicated via orthology, IEA based on SDH2 (Sce), SDHB (Hsa), sdhb (Dre), sdhb-1 (Cel)
- SdhD (Succinate dehydrogenase, subunit D): implicated via orthology, IEA based on SDH4 (Sce), SDHD (Hsa), SHH4 (Sce), Sdhd (Mmu)
- CG12895 (uncharacterized protein): implicated via orthology, IEA based on SDH5 (Sce)
- Sdhaf3 (Succinate dehydrogenase assembly factor 3): implicated via orthology, IEA based on SDH7 (Sce)
- SdhC (Succinate dehydrogenase, subunit C): implicated via orthology, IEA based on SDHC (Hsa), Sdhc (Mmu), mev-1 (Cel)
- SdhBL (Succinate dehydrogenase, subunit B (iron-sulfur)-like): implicated via orthology, IEA based on SDH2 (Sce), SDHB (Hsa), sdhb (Dre), sdhb-1 (Cel)

Further genes annotated to more specific terms (5):
CG18418, CG1907, CG5214, CG7514, SdhAL

Disease: paraganglioma
A pheochromocytoma that arises in extraadrenal sympathetic ganglia.
Identifier: DOID:0050773
Synonyms: CBT1; chemodectoma; chemodectomas; Extra-Adrenal Paraganglioma; Extra-Adrenal Paragangliomas; extra-adrenal sympathetic paraganglioma
Parent terms: is a autosomal dominant disease; is a pheochromocytoma
Child terms with annotated genes: Carney-Stratakis syndrome (5); Hereditary Paraganglioma-Pheochromocytoma Syndromes (13)
